Disease: colorectal cancer
Species: Homo sapiens
Database: Alliance of Genome Resources disease annotations
Description: A large intestine cancer that is located in the colon and/or located in the rectum.
Identifier: DOID:9256
Synonyms: colorectal cancers; CRC; malignant colorectal neoplasm; PLA2G2A-RELATED CONDITION; SMAD7-related condition
Parent terms: is a large intestine cancer; is a Colorectal Neoplasms
Child terms with annotated genes: colorectal carcinoma (163); rectum cancer (18); colon cancer (207)
Evidence codes: IAGP association of genotype and phenotype; IDA direct assay; IEA electronic annotation; IEP expression pattern; IGI genetic interaction; IMP mutant phenotype

Associated genes (265):
- FGR (FGR proto-oncogene, Src family tyrosine kinase): implicated via orthology, IEA based on Src42A (Dme)
- MAPK9: implicated, IDA PMID:25205654
- CDC73: marker, IEP PMID:21315421
- TNFAIP3: implicated, IAGP PMID:22843550
- NOTCH2: implicated via orthology, IEA based on N (Dme)
- GRP: marker, IEP PMID:30146822
- HTRA2: marker, IEP PMID:32486357
- MLH3: implicated, IAGP; IAGP PMID:29516665
- GAD1: marker, IEP PMID:26549033
- FOSL2: marker, IEP PMID:35034245; IEP PMID:30114390
- RICTOR (RPTOR independent companion of MTOR complex 2): marker, IEP PMID:27063170
- F7: implicated, IMP PMID:19062044
- APOC3 (apolipoprotein C3): marker, IEP PMID:31502404
- CXCL5: marker, IEP PMID:18413816
- MIR152: marker, IEP PMID:20422307; IEP PMID:26958084
- HNRNPK: marker, IEP PMID:21194727
- EZH2: implicated, IAGP PMID:21926398 | marker, IEP PMID:26871294
- LIG4: implicated, IDA PMID:24282031
- STAT3: implicated via orthology, IEA based on Stat3 (Mmu)
- GLI1: marker, IEP PMID:22901214
- SLC7A5: marker, IEP PMID:29344181
- FASN (fatty acid synthase): marker, IEP PMID:32525817
- L1CAM: marker, IEP PMID:17873897
- MIR193A: marker, IEP PMID:34299137; IEP PMID:23758639
- MMP9: marker, IEP PMID:21839130; IEP PMID:32682784
- KDM5C (lysine demethylase 5C): marker, IEP PMID:32552762
- BIRC5: marker, IEP PMID:27827395
- ERCC4: marker, IEP PMID:16951227
- NUF2 (NUF2 component of NDC80 kinetochore complex): marker, IEP PMID:19878654; IEP PMID:24247253
- KDM4B: implicated, IMP PMID:24473398
- PTK6: implicated via orthology, IEA based on Src42A (Dme)
- UVRAG: implicated via orthology, IEA based on Uvrag (Dme)
- MIR342: marker, IEP PMID:23758639
- IRS4: marker, IEP PMID:29185229; IEP PMID:30410539; IEP PMID:29353348
- ANTXR1: marker, IEP PMID:21573768
- PELI1: implicated, IAGP PMID:33470690
- MAP4K4: marker, IEP PMID:27882171; IEP PMID:25602366; IEP PMID:29138007
- EEF2 (eukaryotic translation elongation factor 2): marker, IEP PMID:24589652
- KRT20: marker, IEP PMID:23322277
- HLA-DQB1: implicated, IAGP PMID:31001878
- BARHL2: marker, IEP PMID:27453340
- MIR143 (microRNA 143): marker, IEP PMID:31245295
- ASAP3: marker, IEP PMID:28502111
- MYD88: marker, IEP PMID:24887488; IEP PMID:20145615 | implicated, IAGP PMID:24154872
- POT1: implicated, IAGP PMID:27459707; IAGP PMID:32586834 | marker, IEP PMID:25194444
- HFE: implicated, IAGP PMID:10383894
- GPX4 (glutathione peroxidase 4): implicated, IAGP PMID:20378690
- ZFHX3 (zinc finger homeobox 3): marker, IEP PMID:27435776
- MIR223: marker, IEP PMID:23322774
- KIF18A: marker, IEP PMID:21213216
- MIR154: marker, IEP PMID:24242044
- SMAD4: implicated via orthology, IEA based on Med (Dme)
- LIF: marker, IEP PMID:29899555
- YAP1: marker, IEP PMID:32682784
- PTPRT: implicated, IAGP PMID:30200630
- RBM10: implicated, IAGP PMID:33194656
- GATA1 (GATA binding protein 1): marker, IEP PMID:31069596
- RAC1: implicated, IMP PMID:29884911 | marker, IEP PMID:24833563; IEP PMID:17597401
- MIR155: marker, IEP PMID:27856635; IEP PMID:29361687; IEP PMID:28418858
- RAB1C: implicated via orthology, IEA based on YPT1 (Sce)
- BRCA1: marker, IEP PMID:16533773 | implicated, IAGP PMID:20862552
- BLK: implicated via orthology, IEA based on Src42A (Dme)
- ADA: marker, IEP PMID:11114712
- CHEK2: implicated, IAGP PMID:17145815
- DPYD: implicated via orthology, IEA based on Dpyd (Rno)
- KIF2C: marker, IEP PMID:18506187
- SMC2 (structural maintenance of chromosomes 2): marker, IEP PMID:31357676
- EIF5A: marker, IEP PMID:23322277
- MIR483: marker, IEP PMID:23758639
- RRAS: implicated via orthology, IEA based on RAS1 (Sce)
- TRPV3: implicated, IAGP PMID:20042636
- NOTCH3: implicated via orthology, IEA based on N (Dme)
- GCLC: marker, IEP PMID:8705999
- ABL1: marker, IEP PMID:32850446 | implicated, IMP PMID:32850446
- BCOR (BCL6 corepressor): implicated, IMP PMID:27880939
- HILPDA: marker, IEP PMID:23916472 | implicated, IMP PMID:23916472
- TGFB3: marker, IEP PMID:12778073
- MAP3K8: marker, IEP PMID:23322277; IEP PMID:29763718
- STK33: implicated, IMP PMID:30760631
- MIR23B: marker, IEP PMID:23758639
- CTNNB1: marker, IEP PMID:32682784 | marker via orthology, IEA based on Ctnnb1 (Rno) | implicated, IAGP
- PLCG1: marker, IEP PMID:8275435
- DDX3X: implicated, IMP PMID:31391454 | marker, IEP PMID:27007150; IEP PMID:26892600; IEP PMID:26087195; 1 more
- ATF7: marker, IEP PMID:26148593
- ERCC1: marker, IEP PMID:16951227 | implicated, IAGP PMID:29151331; IAGP PMID:29516665
- MIR31: implicated, IMP PMID:32682784 | marker, IEP PMID:23322774; IEP PMID:29928882; IEP PMID:26173758; 3 more
- HDAC3: marker, IEP PMID:23724067
- HNF1A: marker, IEP PMID:27433921 | implicated, IAGP PMID:29066969
- SNX33: implicated via orthology, IEA based on SH3PX1 (Dme)
- NDC80: marker, IEP PMID:19878654
- FYN: implicated via orthology, IEA based on Src42A (Dme)
- TTR (transthyretin): marker, IEP PMID:21136704
- MIR30B: marker, IEP PMID:24293274
- MIR193B (microRNA 193b): marker, IEP PMID:29226653
- DDR2: implicated, IDA PMID:28476831
- PTEN: implicated via orthology, IEA based on Pten (Dme) | marker, IEP PMID:27661110
- PIK3CD: implicated, IDA PMID:25366420
- MIR23A: marker, IEP PMID:23758639
- POLD1: implicated via orthology, IEA based on POL3 (Sce) | implicated, IAGP
- NOTCH2NLR: implicated via orthology, IEA based on N (Dme)
- APC: implicated via orthology, IEA based on Apc (Dme), Apc (Mmu), Apc2 (Dme) | implicated, IAGP
- CTPS2: marker, IEP PMID:21378502
- CTNS: implicated via orthology, IEA based on ERS1 (Sce)
- SRC: implicated, IAGP | implicated via orthology, IEA based on Src42A (Dme)
- XRCC1: implicated, IAGP PMID:22580644; IAGP PMID:27221877; IAGP PMID:15800946; 7 more
- NFE2L2 (NFE2 like bZIP transcription factor 2): marker via orthology, IEA based on Nfe2l2 (Rno)
- TES: marker, IEP PMID:27323777 | implicated, IMP PMID:27323777
- CES1 (carboxylesterase 1): marker, IEP PMID:33878036 | implicated, IMP PMID:33878036
- LOX: marker, IEP PMID:21282564
- SMO: marker, IEP PMID:22901214
- AKT1: implicated, IAGP PMID:17611497; IDA PMID:21425139; IAGP | marker, IEP PMID:30789971
- IL6: implicated, IAGP PMID:28349833
- FAT1: implicated, IAGP PMID:33106877
- AXIN2: implicated, IMP PMID:29534875; IAGP; IAGP PMID:31632692
- MIR619: marker, IEP PMID:35034245
- NOTCH1: implicated via orthology, IEA based on N (Dme)
- PTPN13: implicated, IAGP PMID:19672627
- PRDM1: marker, IEP PMID:32393998
- KRAS: implicated via orthology, IEA based on Ras85D (Dme) | implicated, IAGP PMID:22971512
- GPX2: marker, IEP PMID:18479189
- PIK3CB: marker, IEP PMID:30789971
- MIR150: marker, IEP PMID:23758639
- BIRC3: marker, IEP PMID:27827395; IEP PMID:30653121
- MAP2K4 (mitogen-activated protein kinase kinase 4): implicated, IAGP PMID:19610067
- MIR98: marker, IEP PMID:23322774
- IKZF1: implicated, IDA PMID:25928810; IDA PMID:33478584; IDA PMID:29796114; 9 more
- RHOA: marker, IEP PMID:17597401
- TGFB2: marker, IEP PMID:15057430 | implicated, IDA PMID:19661324
- RNF43: implicated, IAGP PMID:33194656; IAGP PMID:29756208; IAGP PMID:31140864; 7 more
- BTK (Bruton tyrosine kinase): marker, IEP PMID:31518438; IEP PMID:31238520
- DAB2IP: marker, IEP PMID:30974224; IEP PMID:26564738; IEP PMID:31081086
- ESR2: implicated, IAGP PMID:21884200
- GSTT1: implicated, IAGP PMID:16051638; IAGP PMID:26406947; IAGP PMID:30106268
- ATM: marker, IEP PMID:23437304; IEP PMID:16533773 | implicated, IAGP PMID:30814645
- MMP2: marker, IEP PMID:30789971
- HDAC5: marker, IEP PMID:23724067
- SNAI1: marker, IEP PMID:32682784
- KIF11: implicated via orthology, IEA based on CIN8 (Sce)
- HCK: implicated via orthology, IEA based on Src42A (Dme)
- XIAP: marker, IEP PMID:27827395
- MIR597 (microRNA 597): marker, IEP PMID:31245295
- CYP24A1: marker, IEP PMID:20398751; IEP PMID:32803502; IEP PMID:23463632; 3 more | implicated, IAGP PMID:28821819; IAGP PMID:24562971; IAGP PMID:31802707; 1 more
- ERCC3 (ERCC excision repair 3, TFIIH core complex helicase subunit): marker, IEP PMID:16951227
- GSTM1: implicated, IAGP PMID:26406947; IAGP PMID:10445390; IAGP PMID:27893202
- LINC00689: implicated, IMP PMID:32682784
- MSH2: implicated, IAGP PMID:14735197; IAGP PMID:25561800; IAGP PMID:9470849
- POLE: implicated, IAGP PMID:27244218; IAGP PMID:27612425; IAGP PMID:29120461; 4 more | implicated via orthology, IEA based on POL2 (Sce)
- EGFR: implicated, IMP PMID:21398618; IMP PMID:15269313 | marker, IEP PMID:20010090
- GRIN2A: implicated, IAGP PMID:33106877; IDA PMID:17922030
- MIR592: marker, IEP PMID:27661126
- CXCR4: marker, IEP PMID:29719205; IEP PMID:28515923; IEP PMID:33617803; 5 more
- RAD51: implicated via orthology, IEA based on RAD51 (Sce)
- ADGRB1: marker, IEP PMID:9772287
- SMARCC1: marker, IEP PMID:32606978
- KDM6A: implicated, IMP PMID:31139021
- YES1: implicated via orthology, IEA based on Src42A (Dme)
- RAD52: implicated, IAGP PMID:26735576; IAGP PMID:29245274
- TP73: implicated, IAGP PMID:31090204; IAGP PMID:30420492; IAGP PMID:21672615; 2 more | implicated via orthology, IEA based on p53 (Dme)
- SERPINF1: marker, IEP PMID:23393224
- HDAC1: marker, IEP PMID:23724067
- KDR: implicated, IAGP PMID:22182247
- CHD4: implicated, IDA PMID:28486105 | marker, IEP PMID:29467924
- JAK1: implicated, IAGP PMID:28539123; IAGP PMID:29121062
- ARID2: implicated, IMP PMID:33262464
- PHOX2B: implicated, IDA PMID:22552777
- RAMP2: marker, IEP PMID:21839130
- NOB1: implicated via orthology, IEA based on NOB1 (Sce)
- DSN1: marker, IEP PMID:27329586
- RAMP3: marker, IEP PMID:21839130
- NF2: implicated, IAGP PMID:24323642
- NELFCD: implicated, IDA PMID:38809918
- MIR145: marker, IEP PMID:29552756; IEP PMID:19242066
- XPO5: implicated, IAGP PMID:26147304
- SOCS1: implicated, IDA PMID:27133036
- ITPKC: implicated, IAGP PMID:33470690
- PBRM1: marker, IEP PMID:28940253
- MLH1: implicated via orthology, IEA based on MLH1 (Sce) | implicated, IAGP PMID:10598809
- NRAS: implicated, IAGP | implicated via orthology, IEA based on Ras85D (Dme)
- HTRA1: marker, IEP PMID:28586045; IEP PMID:32486357
- HNRNPU (heterogeneous nuclear ribonucleoprotein U): marker, IEP PMID:21194727
- BIRC2: marker, IEP PMID:27827395
- APC2: implicated via orthology, IEA based on Apc (Dme), Apc2 (Dme)
- TBX3: marker, IEP PMID:25628943
- DICER1: implicated, IAGP PMID:30833603 | marker, IEP PMID:24649159
- ADAM28: marker, IEP PMID:31565100; IEP PMID:27661126
- LATS2: marker, IEP PMID:32682784
- RAB1B: implicated via orthology, IEA based on YPT1 (Sce)
- NTRK3: implicated, IDA PMID:28105243; IDA PMID:33593392
- TP63: implicated via orthology, IEA based on p53 (Dme)
- BRF1: implicated via orthology, IEA based on BRF1 (Sce)
- CASP9: implicated, IAGP PMID:21538054
- OSBP: marker, IEP PMID:21999571
- TXNIP: marker via orthology, IEA based on Txnip (Rno)
- FOXA1: marker, IEP PMID:27484093; IEP PMID:31081047
- MCL1: implicated, IAGP PMID:32619164 | marker, IEP PMID:29899555
- ERCC6: implicated, IAGP PMID:29151331; IAGP PMID:17119055 | marker, IEP PMID:16951227
- TGFB1: marker, IEP PMID:12778073; IEP PMID:15057430
- ERBB4: implicated, IAGP PMID:18094435
- THBS1: marker, IEP PMID:31502404
- SPOP: implicated, IDA PMID:28032859 | marker, IEP PMID:26022775
- HDAC7 (histone deacetylase 7): marker, IEP PMID:23724067
- BUB1: implicated, IAGP; IAGP PMID:9521327
- CCND2: marker, IEP PMID:19508551; IEP PMID:28933597; IEP PMID:31511084
- WRAP53: marker, IEP PMID:26013439 | implicated, IMP PMID:30175821
- MIR224: marker, IEP PMID:25919696; IEP PMID:23322774
- FOXP3: implicated, IDA PMID:24291052
- BRIP1: implicated, IAGP PMID:27165003 | marker, IEP PMID:22526901
- CALR: marker, IEP PMID:26913609
- SHH: marker, IEP PMID:22901214
- MIR200C: marker, IEP PMID:25205654
- KDM3B: marker, IEP PMID:22345654
- MIR21 (microRNA 21): marker, IEP PMID:19921579; IEP PMID:27876571; IEP PMID:29928882; 3 more
- GPX1: implicated, IAGP PMID:19428376 | marker, IEP PMID:25550558
- CBL: marker, IEP PMID:30029779
- CTNNBL1: implicated, IAGP PMID:21537400
- AKT2: marker, IEP PMID:11756242 | marker via orthology, IEA based on Akt2 (Rno)
- HRAS: implicated via orthology, IEA based on Ras85D (Dme)
- ERCC2: marker, IEP PMID:16951227
- ARID1A: marker, IEP PMID:25561809; IEP PMID:31263894
- LRP1B: implicated, IAGP PMID:31693169; IAGP PMID:33836681
- BAMBI: marker, IEP PMID:18756595
- RRAS2: implicated via orthology, IEA based on RAS1 (Sce), RAS2 (Sce)
- HSPA8: marker, IEP PMID:19578980
- TCF7L2: implicated, IAGP PMID:25617745
- ERCC6L: marker, IEP PMID:31289493
- PTPRJ: implicated, IAGP PMID:19672627; IAGP
- SEPTIN9: implicated, IDA PMID:33504902
- EMX2: implicated, IMP PMID:27712600
- TNFSF9: marker, IEP PMID:16596186
- BRCA2: marker, IEP PMID:16533773
- SETD2: marker, IEP PMID:26069251 | implicated, IAGP PMID:24925220
- EEF1E1: marker, IEP PMID:21789020
- LYN: implicated via orthology, IEA based on Src42A (Dme)
- IER2: implicated, IAGP PMID:34311674
- HIF1A (hypoxia inducible factor 1 subunit alpha): marker, IEP PMID:30789971
- TP53: marker, IEP PMID:28910954 | implicated, IAGP | marker via orthology, IEA based on Tp53 (Rno) | implicated via orthology, IEA based on p53 (Dme)
- LCK: implicated via orthology, IEA based on Src42A (Dme), Src64B (Dme)
- TGFBR1: implicated, IAGP PMID:24880985
- PIK3R1: marker, IEP PMID:21978709
- SNX9: implicated via orthology, IEA based on SH3PX1 (Dme)
- SH2B3: implicated, IAGP PMID:26553438
- STIM1: implicated, IAGP PMID:33470690
- MIR221: marker, IEP PMID:23322774; IEP PMID:24931456
- XPO1: implicated, IMP PMID:26603256; IMP PMID:33745946
- ADAM10: marker, IEP PMID:31565100
- ADM: marker, IEP PMID:21839130
- TET2: marker, IEP PMID:30713804; IEP PMID:26816554; IEP PMID:30013992; 1 more
- MIR222: marker, IEP PMID:24931456
- CYP2E1: implicated, IAGP PMID:30489355
- AZGP1: marker, IEP PMID:29755407; IEP PMID:32525817; IEP PMID:23393224
- TCF3: implicated, IDA PMID:19828471; IAGP PMID:23940558 | marker, IEP PMID:24454819; IEP PMID:25375219
- SERPINA1: marker, IEP PMID:24886427
- VEGFA: marker, IEP PMID:21839130; IEP PMID:30789971
- DDR1: marker, IEP PMID:29438985
- TRIAP1: implicated via orthology, IEA based on MDM35 (Sce)
- EIF2AK4: implicated via orthology, IEA based on GCN2 (Sce)
- AFF4 (ALF transcription elongation factor 4): marker, IEP PMID:35223479
- FRK: implicated via orthology, IEA based on Src42A (Dme)
- RAB1A: implicated via orthology, IEA based on YPT1 (Sce)
- PRDX2: marker, IEP PMID:23393224
- ALX4: implicated, IDA PMID:17101318; IDA PMID:26918234
- HK1: marker via orthology, IEA based on Hk1 (Rno)
- NOTCH2NLB: implicated via orthology, IEA based on N (Dme)
- AMER1: implicated, IAGP PMID:26071483; IAGP PMID:31243121 | marker, IEP PMID:28675510
- SNX18: implicated via orthology, IEA based on SH3PX1 (Dme)

Associated genes: implicated, IAGP (19):
- AURKA (aurora kinase A)
- BAX (BCL2 associated X, apoptosis regulator)
- BRAF (B-Raf proto-oncogene, serine/threonine kinase)
- BUB1B (BUB1 mitotic checkpoint serine/threonine kinase B)
- CCND1 (cyclin D1)
- DCC (DCC netrin 1 receptor)
- DLC1 (DLC1 Rho GTPase activating protein)
- EP300 (EP300 lysine acetyltransferase)
- FGFR3 (fibroblast growth factor receptor 3)
- FLCN (folliculin)
- GALNT12 (polypeptide N-acetylgalactosaminyltransferase 12)
- MCC (MCC regulator of Wnt signaling pathway)
- PDGFRL (platelet derived growth factor receptor like)
- PIK3CA (phosphatidylinositol-4,5-bisphosphate 3-kinase catalytic subunit alpha)
- PLA2G2A (phospholipase A2 group IIA)
- PTPN12 (protein tyrosine phosphatase non-receptor type 12)
- RAD54B (RAD54 homolog B)
- SMAD7 (SMAD family member 7)
- TLR2 (toll like receptor 2)

Shown not to apply (6):
- GSTM1 : not implicated, IAGP PMID:22234881
- GSTT1 : not implicated, IAGP PMID:22234881
- TP53 : not implicated, IAGP PMID:29286614
- KDR : not implicated, IAGP PMID:22182247
- CASP9 : not implicated, IAGP PMID:23303631
- EZH2 : not implicated, IAGP PMID:21926398

Further genes annotated to more specific terms (217):
ABCB1 ABHD5 ACTR1A ACTR2 ACTR3 ACVR2A AGER AKAP12 AKT3 ANXA7 APAF1 APOBEC1 ARPC2 ATG101 ATR AXIN1 BAD BCL2 BCL2L1 BCL2L2 BIK BIRC7 BMI1 BORCS5 BRD4
BRD7 BRD8 CA12 CA2 CALU CASP3 CASP7 CAT CBS CBX7 CCDC17 CCL18 CCL2 CCL3 CCL3L1 CCL3L3 CCNG2 CD44 CD59 CDC14A CDC14B CDC14C CHAF1A CHI3L1 CHKA
CHUK COL6A3 CRIPTO CRKL CRP CSF1R CSNK1D CSNK1E CXCL6 CYP4F8 DAXX DNMT3B DOK3 EFNB2 ERBB3 FAM151A FECH FGFR2 FGFR4 FLT3 FLT3LG FOS FOSL1 FUBP1 FUT1
FUT2 GATA6 GJB3 GPX3 GSK3B GSTK1 GSTO1 GSTP1 HLA-DQA1 HMGB1 HNF1A-AS1 HNRNPM HPCA HPGD HS3ST2 HSP90AA1 IGF2R IKBKB IL10 IL16 IL2 IL32 IL33 IL7R ITGB3
JAK2 JUN JUNB KCNH1 KDM3A KMT2B KMT2D LCN2 LGALS3 MAP2K3 MAP2K7 MAP3K1 MAPK1 MAPK14 MAPK3 MAPK8 MBD4 MGMT MIR10A MIR126 MIR136 MIR148A MIR151A MIR196A1 MIR196B
MIR200B MIR20A MIR22 MIR645 MKI67 MMP3 MRE11 MSH3 MSH6 MT-CO2 MTOR MTUS1 MUC2 MYCBP2 NANOG NANOGP1 NANOGP8 NBN NCOA2 NCOA6 NEAT1 NF1 NOD2 NOS2 NQO1
NR5A2 PCSK4 PCSK5 PFAS PHF6 PIK3R2 PIK3R3 PIK3R5 PLK4 PPARG PRF1 PRKAA1 PSMB9 PTGER3 PTPRB RAB24 RAD21 RAF1 REG1A REG1B RGS5 RIOK1 RNASET2 RPS6KB1 RSPH1
RUNX1 SELENOH SELENOP SELENOS SEPHS2 SLC67A1 SLCO1B3 SMAD2 SMARCB1 SRSF1 SRSF4 SRSF5 SRSF6 STAT1 STAT4 STAT5A STAT5B STAT6 STRA6 STRAP TFF3 TGFBR2 TLE5 TLR3 TNFRSF10A
TNFRSF10B TNFRSF10C TNFRSF10D TNFRSF17 TNFRSF1A TNFRSF1B TPRX1 TPST1 TXNRD3 TYMS UBA52 UBR5 UTP23 VEGFC WNT5A XRCC5 YME1L1
